Organism: Homo sapiens
Source: GenCC gene-disease validity submissions

Genes (1):
- HACE1 (HECT domain and ankyrin repeat containing E3 ubiquitin protein ligase 1): strong (autosomal recessive, Labcorp Genetics (formerly Invitae)) PMID:26424145 PMID:26437029; supportive (autosomal recessive, Orphanet) PMID:26424145 PMID:26437029; definitive (autosomal recessive, G2P) PMID:26424145 PMID:26437029; strong (autosomal recessive, PanelApp Australia) PMID:26424145 PMID:26437029

Disease: spastic paraplegia-severe developmental delay-epilepsy syndrome
Identifier: MONDO:0014764
